microRNA set: protein tetramerization
Species: Homo sapiens
Database: miEAA, miRPathDB GO Biological process mature

microRNAs (4):
hsa-miR-6822-3p, hsa-miR-125b-1-3p, hsa-miR-206, hsa-miR-212-3p
